MP_DECREASED_CENTRAL_MEMORY_CD4_POSITIVE_ALPHA_BETA_T_CELL_NUMBER
Mus musculus, MSigDB 2026.2.Mm, Mammalian Phenotype Ontology

reduced number of CD4-positive, alpha-beta memory T cells with the phenotype CCR7-positive, CD127-positive, CD45RO-positive, and CD25-negative

Exact source: MP:0010842

Members (6):
Klhl6, Ikbkb, Rel, Cd44, Nfkb1, Card11
